Organism: Homo sapiens
Source: Enrichr library Virus-Host PPI P-HIPSTer 2020
Set type: human proteins that interact, or are predicted to interact, with a virus or viral protein
Resource: http://phipster.org/

Genes (50):
- APLP1 (amyloid beta precursor like protein 1)
- APP (amyloid beta precursor protein)
- ARRB2 (arrestin beta 2)
- BAG3 (BAG cochaperone 3)
- BRCA1 (BRCA1 DNA repair associated)
- BTAF1 (B-TFIID TATA-box binding protein associated factor 1)
- CHD1 (chromodomain helicase DNA binding protein 1)
- CHD4 (chromodomain helicase DNA binding protein 4)
- DDX20 (DEAD-box helicase 20)
- DDX21 (DExD-box helicase 21)
- DDX23 (DEAD-box helicase 23)
- DDX27 (DEAD-box helicase 27)
- DDX28 (DEAD-box helicase 28)
- DDX3X (DEAD-box helicase 3 X-linked)
- DDX41 (DEAD-box helicase 41)
- DDX42 (DEAD-box helicase 42)
- DDX47 (DEAD-box helicase 47)
- DDX5 (DEAD-box helicase 5)
- DDX50 (DExD-box helicase 50)
- DDX59 (DEAD-box helicase 59)
- DDX6 (DEAD-box helicase 6)
- DHX9 (DExH-box helicase 9)
- EGFR (epidermal growth factor receptor)
- EIF4A1 (eukaryotic translation initiation factor 4A1)
- EIF4A3 (eukaryotic translation initiation factor 4A3)
- ELAVL1 (ELAV like RNA binding protein 1)
- EP300 (EP300 lysine acetyltransferase)
- EP400 (E1A binding protein p400)
- ERCC6 (ERCC excision repair 6, chromatin remodeling factor)
- ESR1 (estrogen receptor 1)
- FN1 (fibronectin 1)
- GRB2 (growth factor receptor bound protein 2)
- HNRNPM (heterogeneous nuclear ribonucleoprotein M)
- HNRNPR (heterogeneous nuclear ribonucleoprotein R)
- HSPA8 (heat shock protein family A (Hsp70) member 8)
- INO80 (INO80 complex ATPase subunit)
- MAGOH (mago homolog, exon junction complex subunit)
- NUCLEOLIN (nucleolin multifunctional protein)
- PABPC1 (poly(A) binding protein cytoplasmic 1)
- PSMD4 (proteasome 26S subunit ubiquitin receptor, non-ATPase 4)
- RAD23B (RAD23 nucleotide excision repair protein B)
- SMARCA4 (SWI/SNF related BAF chromatin remodeling complex subunit ATPase 4)
- SMARCA5 (SNF2 related chromatin remodeling ATPase 5)
- STAT1 (signal transducer and activator of transcription 1)
- UBC (ubiquitin C)
- UBD (ubiquitin like modifier D)
- VCP (valosin containing protein)
- YWHAG (tyrosine 3-monooxygenase/tryptophan 5-monooxygenase activation protein gamma)
- YWHAQ (tyrosine 3-monooxygenase/tryptophan 5-monooxygenase activation protein theta)
- YWHAZ (tyrosine 3-monooxygenase/tryptophan 5-monooxygenase activation protein zeta)

Gene set: Cowpox virus CPXV128 protein (gene: CPXV128 CDS)
